# MP:0004133 heterotaxia

Organism: Mus musculus
Source: Enrichr library MGI Mammalian Phenotype 2017
Set type: genes associated with a phenotype

Genes (25):
Ap1b1, Bicc1, Ccdc40, Cfc1, Dnaaf2, Dnah5, Drc1, Foxh1, Foxj1, Gdf1, Ift38, Ift74, Mks1, Mmp21, Ndst1, Nek8, Nodal, Odad2, Pcsk5, Rfx3, Rpgrip1l, Slit2, Tmem67, Wdr62, Zic3
